# Sialorrhea

Organism: Homo sapiens
Source: Enrichr library DisGeNET
Set type: genes associated with a disease
Resource: https://www.disgenet.org

Genes (38):
- ALS2 (alsin Rho guanine nucleotide exchange factor ALS2)
- AP4E1 (adaptor related protein complex 4 subunit epsilon 1)
- AP4M1 (adaptor related protein complex 4 subunit mu 1)
- ATP1A3 (ATPase Na+/K+ transporting subunit alpha 3)
- ATP7B (ATPase copper transporting beta)
- ATRX (ATRX chromatin remodeler)
- CA12 (carbonic anhydrase 12)
- CERT1 (ceramide transporter 1)
- DLAT (dihydrolipoamide S-acetyltransferase)
- EIF2S3 (eukaryotic translation initiation factor 2 subunit gamma)
- FOXG1 (forkhead box G1)
- GCH1 (GTP cyclohydrolase 1)
- GNS (glucosamine (N-acetyl)-6-sulfatase)
- GPT2 (glutamic--pyruvic transaminase 2)
- HLA-B (major histocompatibility complex, class I, B)
- IKZF1 (IKAROS family zinc finger 1)
- MECP2 (methyl-CpG binding protein 2)
- NRXN1 (neurexin 1)
- PAK3 (p21 (RAC1) activated kinase 3)
- PDE10A (phosphodiesterase 10A)
- POLR3A (RNA polymerase III subunit A)
- POLR3B (RNA polymerase III subunit B)
- PRPS1 (phosphoribosyl pyrophosphate synthetase 1)
- PTS (6-pyruvoyltetrahydropterin synthase)
- QDPR (quinoid dihydropteridine reductase)
- SETD5 (SET domain containing 5)
- SLC12A5 (solute carrier family 12 member 5)
- SLC16A2 (solute carrier family 16 member 2)
- SLC9A6 (solute carrier family 9 member A6)
- SPART (spartin)
- TAC1 (tachykinin precursor 1)
- TANGO2 (transport and golgi organization 2 homolog)
- TH (tyrosine hydroxylase)
- TUBB2B (tubulin beta 2B class IIb)
- UBE3A (ubiquitin protein ligase E3A)
- VAC14 (VAC14 component of PIKFYVE complex)
- VPS13A (vacuolar protein sorting 13 homolog A)
- ZEB2 (zinc finger E-box binding homeobox 2)
